microRNA set: ARGFX
Species: Homo sapiens
Database: miEAA, NPInter mature

microRNAs (3):
hsa-miR-1827, hsa-miR-940, hsa-miR-1303
